Transcription factor: NPAS1 (neuronal PAS domain protein 1)
Species: Homo sapiens
Database: ChEA3 tissue library, all tissues
Content: genes co-expressed with the factor in samples of this tissue

Co-expressed genes (300):
RPL13AP5, HMX1, AC007228.8, CDT1, ZNF580, SRM, AL162151.3, CCDC106, B4GALT2, TEDC2, PELP1, H2AX, MRPS12, RAC3, SLC33A2, PAK4, CHCHD10, MLST8, GAL, JMJD8, UBE2M, CDKN2A, SAMD11, SF3A2, TBX1,
UBE2S, SENP3, CDC34, NCLN, ZNF696, LRRC24, RAB11FIP3, FBXL19, ADRA2C, LRP3, ATAD3A, MRPS21, SYDE1, SLC25A10, LRWD1, DDX54, ZNF598, CDK16, FNDC10, NDUFB10, STUB1, CTU2, HSPBP1, THAP7, CCHCR1,
SLC25A1, HES4, RPL27, SCARF2, NRL, CHERP, CILP2, COMTD1, PDF, TAF10, MBD3, MAZ, UBALD1, CNOT3, SPINDOC, KHSRP, ZMYND19, RNF126, ZBTB12, ECI1, TBC1D10B, NACC1, RPS2, NELFB, SNRPA,
WDR18, GIPC1, HOXD13, CLPP, ZNF703, TRIP6, SSBP4, GADD45GIP1, ARHGDIA, CSNK1E, NME2, RECQL4, TRMT2A, ZNF768, PKMYT1, NAA10, P2RY11, CTB-50L17.10, DLX2, RNF187, TMEM250, AURKAIP1, TOMM40, MTA1, PPP5C,
MRPS34, NT5DC2, LMNB2, MSH6, TLCD1, DOHH, RNF40, CARM1, NME4, AKT1S1, RBM42, MYBL2, SMO, THOP1, ZNF446, ISCA2P1, SCAF1, PKN3, TIGD5, ENTREP3, MRPL4, NT5C3B, GPS1, SESN2, ZNF503,
SGTA, KIF7, MZT2B, DCXR, NOC2L, PRPF19, FKBP10, ERF, FOXC1, KDELR1, HOXC4, TRIM28, BTBD2, POLR2E, LRFN4, KAZALD1, MLF2, EYA4, EIF3G, P3H3, SLC25A22, EPN1, FZR1, CPTP, CEP170B,
FBL, NR2F6, SAC3D1, PIN1, EIF5A, MRPL12, CBX2, PPP1R14B, MED28P8, EEF2, DMPK, LONP1, ARHGAP39, PTOV1, DLX1, U2AF2, ISOC2, CACTIN, PYCR1, SMARCB1, INGX, ATP6V0C, TCEA2, GSK3A, UBTD1,
FOXD1, NPM3, PUSL1, RPUSD1, BAX, HOXA11, NKX2-5, STK11, INPP5E, MARK4, PWP2, FZD9, C1QBP, MCAT, KCTD17, CCDC85B, CTU1, PTMS, NFATC4, EMD, PSMD8, CSNK1D, MAP2K2, PGP, PNMA6A,
CYC1, DAPK3, LZTR1, H1-10, PTBP1, ZNF358, DOC2A, E4F1, AP000580.1, PPP1R35, SSNA1, TELO2, ZNF48, KLF16, DBN1, ALG1L13P, SETD1A, MRPL41, FAAP100, MYBBP1A, KLC2, ZNF444, TGFBR3L, CCDC124, ZNF205,
MIF, RP4-706A16.3, ZNF784, EMC6, SCYL1, ADCK2, WFIKKN1, CD81, RTN4RL1, TMEM132E, PRELID1, DVL1, ZNF219, MIER2, MAP3K10, E2F1, CLPTM1, UBA1, UTS2R, REEP2, PCGF2, STRN4, CENPB, TMEM201, PSENEN,
UFSP1, POLRMT, LRRC73, CCDC86, SOX12, RCE1, GTPBP6, ZNF777, SPOUT1, LRFN1, RANGAP1, NKD2, CTXN1, PEX39, ZNF324, PPDPF, PES1, CICP16, MRPS26, POLD1, CDC42EP1, KATNB1, STK25, FIP1L1, GGT7,
DUSP26, RPL6P27, RPS10, OR6L2P, NDUFAF8, GFER, ISL2, FBRSL1, GPAA1, RP11-400K9.2, GGCX, ACP4, ESPL1, RAVER1, RPS15, TTLL12, INO80E, XXBAC-BPG111L9.8, FGD1, DVL2, GATD3, RAB35, CLN6, CKB, TRMT61A
